Organism: Candida dubliniensis CD36
Source: Gene Ontology annotations
Aspect: cellular component
Evidence codes: IEA electronic annotation

Genes annotated directly (1):
- CD36_33000 (uncharacterized protein): located in, IEA

GO term: mitochondrial crista junction
A tubular structure of relatively uniform size that connects a mitochondrial crista to the mitochondrial inner boundary membrane.
Identifier: GO:0044284
Synonyms: crista junction; cristae junction
Parent terms: is a organelle membrane contact site; part of mitochondrial inner membrane
